Organism: Danio rerio
Source: ZFIN single-gene phenotypes, by affected structure or process
Aspect: zebrafish anatomy

Genes whose perturbation gives this phenotype (1):
- ripply1 (ripply transcriptional repressor 1): (increased amount) WT + MO1-ripply1 + MO4-tp53 ZDB-PUB-150301-4

Phenotype: slow muscle myoblast
A skeletal muscle myoblast that differentiates into slow muscle fibers.
Identifier: ZFA:0009368
Synonyms: slow muscle myoblasts
Parent terms: is a skeletal muscle myoblast
